Organism: Xenopus tropicalis
Source: Gene Ontology annotations
Aspect: biological process
Evidence codes: IBA biological aspect of ancestor; ISS sequence or structural similarity

Genes annotated directly (2):
- c1qtnf12 (C1q and TNF related 12): involved in, IBA
- crebl2 (cAMP responsive element binding protein-like 2): acts upstream of or within, ISS

GO term: positive regulation of D-glucose import across plasma membrane
Any process that activates or increases the frequency, rate or extent of the import of the hexose monosaccharide glucose into a cell.
Identifier: GO:0046326
Synonyms: positive regulation of glucose import; positive regulation of glucose uptake; up regulation of glucose import; up-regulation of glucose import; upregulation of glucose import
Parent terms: is a positive regulation of D-glucose transmembrane transport; is a regulation of D-glucose import across plasma membrane
Regulates: positively regulates D-glucose import across plasma membrane
